Organism: Candida parapsilosis CDC317
Source: Gene Ontology annotations
Aspect: biological process
Evidence codes: IEA electronic annotation

Genes annotated directly (1):
- CCS1 (copper chaperone): acts upstream of or within, IEA

Further genes annotated to more specific terms (6):
ADE12 CMK2 CMP1 CPAR2_212100 GSH2 YCF1

GO term: cellular response to metal ion
Any process that results in a change in state or activity of a cell (in terms of movement, secretion, enzyme production, gene expression, etc.) as a result of a metal ion stimulus.
Identifier: GO:0071248
Synonyms: cellular response to metal
Parent terms: is a response to metal ion; is a cellular response to chemical stimulus
Child terms with annotated genes: cellular response to cadmium ion (4); cellular response to calcium ion (2)
